microRNA set: CRLF1
Species: Homo sapiens
Database: miEAA, NPInter mature

microRNAs (5):
hsa-miR-4644, hsa-miR-488-3p, hsa-miR-185-3p, hsa-miR-590-3p, hsa-miR-4306
